Therapeutic Target Database, clinical trial target

Drugs by highest clinical status
Phase 1: TRX-818 (inhibitor); ABI-011 (inhibitor)


Target: Angiogenesis (AGG)
